Organism: Saccharomyces cerevisiae
Source: YeastEnrichr library GO Biological Process 2018
Set type: genes annotated to a Gene Ontology biological process

Genes (15):
- TPI1 (triose-phosphate isomerase TPI1)
- PCK1 (phosphoenolpyruvate carboxykinase PCK1)
- TDH2 (glyceraldehyde-3-phosphate dehydrogenase (phosphorylating) TDH2)
- ENO2 (phosphopyruvate hydratase ENO2)
- ENO1 (phosphopyruvate hydratase ENO1)
- PYC2 (pyruvate carboxylase 2)
- MDH2 (malate dehydrogenase MDH2)
- GPM1 (phosphoglycerate mutase GPM1)
- FBP1 (fructose 1,6-bisphosphate 1-phosphatase)
- FBA1 (fructose-bisphosphate aldolase FBA1)
- TDH1 (glyceraldehyde-3-phosphate dehydrogenase (phosphorylating) TDH1)
- PGI1 (glucose-6-phosphate isomerase)
- PYC1 (pyruvate carboxylase 1)
- PGK1 (phosphoglycerate kinase)
- TDH3 (glyceraldehyde-3-phosphate dehydrogenase (phosphorylating) TDH3)

Gene set: gluconeogenesis (GO:0006094)
